ridged nail
Homo sapiens, Harmonizome dataset HPO Gene-Disease Associations

Longitudinal, linear prominences in the nail plate. (Human Phenotype Ontology, HP_0001807)

Link: http://compbio.charite.de/hpoweb/showterm?id=HP:0001807
Set type: phenotype
Association: gene-phenotype associations by mapping disease genes to disease phenotypes
Measurement: association by data aggregation

Genes (14):
ATP2A2, ATR, CTSK, DKC1, EFNB1, FERMT1, IKBKG, KRT14, KRT5, LMX1B, LPAR6, MSX1, TERC, WNT10A
